# protein C deficiency

Organism: Xenopus laevis
Source: Alliance of Genome Resources disease annotations
Evidence codes: IEA electronic annotation

A thrombophilia that is characterized by recurrent venous thrombosis and that has material basis in heterozygous mutation in the PROC gene on chromosome 2q14.

Associated genes (2):
- proc.L (protein C, inactivator of coagulation factors Va and VIIIa L homeolog): implicated via orthology, IEA based on PROC (Hsa)
- proc.S (protein C, inactivator of coagulation factors Va and VIIIa S homeolog): implicated via orthology, IEA based on PROC (Hsa)

Identifier: DOID:3756
Synonyms: Hereditary Thrombophilia Due To Protein C Deficiency; Protein C Deficiencies
Parent terms: is a autosomal dominant disease; is a thrombophilia; is a blood protein disease; is a Inherited Blood Coagulation Disease
Child terms with annotated genes: Congenital Thrombotic Disease, due to Protein C Deficiency (2)
